# glycogen binding

Organism: Candida albicans SC5314
Source: Gene Ontology annotations
Aspect: molecular function
Evidence codes: IBA biological aspect of ancestor

Binding to glycogen.

Genes annotated directly (2):
- GAC1 (protein phosphatase regulator): enables, IBA
- GAC2: enables, IBA

Identifier: GO:2001069
Parent terms: is a polysaccharide binding
